InterPro Predicted Protein Domain Annotations
Organism: Homo sapiens
Source: Harmonizome
Protein domains predicted for gene products based on sequence similarity to known domain signatures

## Actin-binding protein IPP
Genes: KLHL27

## Tbk1/Ikki binding domain
Genes: AZI2, TANK, TBKBP1

## Testis-expressed sequence 33 protein family
Genes: CIMIP4

## At2g23090 like
Genes: ZNF706

## ATPase, F1 complex, gamma subunit domain
Genes: ATP5F1C

## tRNA-binding arm
Genes: SARS1, SARS2

## tRNA-specific adenosine deaminase
Genes: ADAT2

## 3-oxo-5-alpha-steroid 4-dehydrogenase, C-terminal
Genes: SRD5A1, SRD5A2, SRD5A3, TECR, TECRL

## AP-3 complex subunit beta 1, serine-rich domain
Genes: AP3B1

## Retinal-specific ATP-binding cassette transporter
Genes: ABCA4

## Protein FAM117B
Genes: FAM117B

## Chromosome passenger complex (CPC) protein INCENP N-terminal
Genes: INCENP

## N-acyl-L-amino-acid amidohydrolase
Genes: ACY1

## Seminal vesicle protein I
Genes: PI3

## DNA repair Nbs1, C-terminal
Genes: NBN

## Transcription initiation factor TFIIE, beta subunit
Genes: GTF2E2

## Stomatin-like protein 1
Genes: STOML1

## Transcription regulator GCM domain
Genes: GCM1, GCM2

## Cell cycle and apoptosis regulator protein
Genes: CCAR1, CCAR2

## Leucine-rich repeat 2
Genes: FBXL14

## Phenylalanyl-tRNA synthetase
Genes: FARS2, FARSA

## Possible tRNA binding domain
Genes: NAT10

## Neurofascin/L1/NrCAM, C-terminal domain
Genes: CHL1, L1CAM, NFASC, NRCAM

## Membrane cofactor protein CD46
Genes: CD46

## Single-stranded DNA-binding protein
Genes: SSBP1

## Peptidase S9B, dipeptidylpeptidase IV N-terminal
Genes: DPP10, DPP4, DPP6, DPP8, DPP9, FAP

## Alcohol dehydrogenase class III/S-(hydroxymethyl)glutathione dehydrogenase
Genes: ADH5

## FMP27, GFWDK domain
Genes: BLTP2

## E3 ubiquitin-protein ligase parkin
Genes: PRKN

## Polycomb-like MTF2 factor 2, C-terminal domain
Genes: MTF2, PHF1, PHF19

